Organism: Mus musculus
Source: Enrichr library MGI Mammalian Phenotype Level 4 2024
Set type: genes associated with a phenotype
Resource: http://www.informatics.jax.org/

Genes (13):
- Prkcq (protein kinase C, theta)
- Cyp4v3 (cytochrome P450, family 4, subfamily v, polypeptide 3)
- Rorb (RAR-related orphan receptor beta)
- Sdccag8 (serologically defined colon cancer antigen 8)
- Lrat (lecithin-retinol acyltransferase (phosphatidylcholine-retinol-O-acyltransferase))
- Cep78 (centrosomal protein 78)
- Sema4a (sema domain, immunoglobulin domain (Ig), transmembrane domain (TM) and short cytoplasmic domain, (semaphorin) 4A)
- Prph2 (peripherin 2)
- Prom1 (prominin 1)
- Rab28 (RAB28, member RAS oncogene family)
- Gucy2d (guanylate cyclase 2d)
- Cngb3 (cyclic nucleotide gated channel beta 3)
- Cnga3 (cyclic nucleotide gated channel alpha 3)

Set: Abnormal Retina Cone Cell Outer Segment Morphology MP:0008449
